JUN (Jun proto-oncogene, AP-1 transcription factor subunit)
Homo sapiens, TransmiR v3, literature

Activated microRNAs (28):
- hsa-mir-183: TE-1;Eca109, ChIP; PMID 32886291
- hsa-mir-139: feedback loop; PMID 25499265
- hsa-mir-223: MG63;Saos2;HEK-293T, ChIP; PMID 29432736
- hsa-mir-19b-1: HEK-293T;HLMEC, Luciferase reporter assay; PMID 36224531
- hsa-mir-451: PMID 23546882, 27727250
- hsa-mir-216a: HEK-293T, Luciferase reporter assay; PMID 29632247
- hsa-mir-23a: PMID 23929433
- hsa-mir-135b: PMID 24631529
- hsa-mir-4476: U87;LN229;HEK-293T, EMSA, ChIP, Luciferase reporter assay; PMID 32327666
- hsa-mir-378: PMID 25142877
- hsa-mir-15: HEK-293T;amniotic epithelial cells, EMSA, ChIP, Luciferase reporter assay; PMID 30753902
- hsa-mir-221: PMID 21245048, 21706050, 24295494
- hsa-mir-16: HEK-293T;amniotic epithelial cells, EMSA, ChIP, Luciferase reporter assay; PMID 30753902
- hsa-mir-144: feedback loop; PMID 23546882
- hsa-mir-106b: HepG2;HEK-293T, ChIP, Luciferase reporter assay; PMID 24292682, 32719439
- hsa-mir-25: PMID 24292682
- hsa-mir-4652: HONE1, ChIP; PMID 32641685
- hsa-mir-146a: feedback loop; PMID 26718614
- hsa-mir-21: feedback loop; PMID 24606718
- hsa-mir-5188: U87;U251, ChIP; MCF-7;MDA-MB-231, ChIP, Luciferase reporter assay; PMID 32902145, 31604679
- hsa-mir-7-1: U937, ChIP; PMID 36629882
- hsa-mir-218-1: JEG3;HTR-8, ChIP, Luciferase reporter assay; PMID 35668364
- hsa-mir-31: PMID 27926494
- hsa-mir-199a-1: Huh7, ChIP, Luciferase reporter assay; PMID 31740785
- hsa-mir-155: HEK-293T, ChIP, Luciferase reporter assay; PMID 36284455
- hsa-mir-93: feedback loop; PMID 24292682
- hsa-mir-18b: PMID 23681229
- hsa-mir-222: PMID 21245048, 21706050, 24295494

Repressed microRNAs (14):
- hsa-mir-200a: PMID 27550813
- hsa-mir-184: PMID 24157866, 24976536
- hsa-mir-23b: PMID 23580553
- hsa-mir-3188: PMID 27095304
- hsa-mir-429: feedback loop; PMID 27550813
- hsa-mir-200b: feedback loop; PMID 27550813
- hsa-mir-141: PMID 27550813
- hsa-mir-374a: A549;PC-9, ChIP, Luciferase reporter assay; PMID 29362431
- hsa-mir-630: PMID 26993767
- hsa-mir-320b: PMID 25724494
- hsa-mir-127: PMID 23762330
- hsa-mir-22: SW480, ChIP, Luciferase reporter assay; PMID 29351796
- hsa-mir-203: PMID 25689935
- hsa-mir-200c: feedback loop; PMID 27550813

microRNAs reported both ways (1):
- hsa-mir-224: Cal-27;SCC-9, ChIP, Luciferase reporter assay; PMID 26187928, 31207072
